Organism: Homo sapiens
Source: DSigDB
Evidence: approved drug, PubChem bioassay activity

Targets (1):
- TRHR (thyrotropin releasing hormone receptor)

Compound: protirelin
